GO term: parasympathetic nervous system development
Species: Mus musculus
Database: Gene Ontology annotations
Description: The process whose specific outcome is the progression of the parasympathetic nervous system over time, from its formation to the mature structure. The parasympathetic nervous system is one of the two divisions of the vertebrate autonomic nervous system. Parasympathetic nerves emerge cranially as pre ganglionic fibers from oculomotor, facial, glossopharyngeal and vagus and from the sacral region of the spinal cord. Most neurons are cholinergic and responses are mediated by muscarinic receptors. The parasympathetic system innervates, for example: salivary glands, thoracic and abdominal viscera, bladder and genitalia.
Identifier: GO:0048486
Parent terms: is a system development; is a animal gross anatomical part developmental process; part of autonomic nervous system development
Child terms with annotated genes: preganglionic parasympathetic fiber development (19); postganglionic parasympathetic fiber development (2)
Aspect: biological process
Evidence codes: IMP mutant phenotype; TAS traceable author statement

Genes annotated directly (3):
- Phox2a (paired-like homeobox 2a): acts upstream of or within, IMP (results in development of parasympathetic nervous system) PMID:9115735
- Ascl1 (achaete-scute family bHLH transcription factor 1): involved in, TAS PMID:10360575
- Phox2b (paired-like homeobox 2b): involved in, IMP PMID:10360575

Further genes annotated to more specific terms (19):
Ackr3, Nrp2, Nrp1, Sema3a, Adarb1, Six1, Hes1, Hoxb1, Egr2, Plxna3, Hoxb2, Tfap2a, Plxna4, Hes3, Hoxa1, Gdnf, Sema3f, Nav2, Tbx1
